# cellular detoxification

Organism: Aspergillus nidulans FGSC A4
Source: Gene Ontology annotations
Aspect: biological process
Evidence codes: IBA biological aspect of ancestor; IEA electronic annotation

Any process carried out at the cellular level that reduces or removes the toxicity of a toxic substance. These may include transport of the toxic substance away from sensitive areas and to compartments or complexes whose purpose is sequestration of the toxic substance.

Genes annotated directly (3):
- ANIA_00791 (uncharacterized protein): involved in, IBA
- AN0408: involved in, IEA
- ANIA_11609 (uncharacterized protein): involved in, IBA

Further genes annotated to more specific terms (50):
- AN11015
- AN5440
- ANIA_00629 (glutathione S-transferase)
- ANIA_00785 (superoxide dismutase sodM)
- ANIA_01131 (putative cytosolic Cu/Zn superoxide dismutase)
- ANIA_02132 (FluC/FEX family fluoride channel)
- ANIA_02578 (peroxidase family protein)
- ANIA_02846 (protein gpxA)
- ANIA_02970 (4-nitrophenylphosphatase)
- ANIA_03298 (putative DSBA family oxidoreductase)
- ANIA_03522 (flavohemoglobin fhbB)
- ANIA_03687 (peroxiredoxin family protein)
- ANIA_03849 (putative 2-hydroxychromene-2-carboxylate isomerase)
- ANIA_03973 (peroxiredoxin)
- ANIA_04215 (glutaredoxin)
- ANIA_04301 (thioredoxin peroxidase DOT5)
- ANIA_05028 (protein ppoC)
- ANIA_06024 (protein gstB)
- ANIA_06045 (copper chaperone CCS1)
- ANIA_06158 (MAPEG family protein)
- ANIA_06320 (protein ppoB)
- ANIA_06457 (peroxidase family protein)
- ANIA_06796 (glutathione-independent methylglyoxalase)
- ANIA_06840 (uncharacterized protein)
- ANIA_06936 (2-hydroxychromene-2-carboxylate isomerase)
- ANIA_06963 (NAD(P)/FAD-dependent oxidoreductase)
- ANIA_07632 (bifunctional alcohol dehydrogenase/S-(hydroxymethyl)glutathione dehydrogenase)
- ANIA_07924 (uncharacterized protein)
- ANIA_08080 (PRX5-like subfamily peroxiredoxin)
- ANIA_08218 (protein trxB)
- ANIA_08395 (peroxidase family protein)
- ANIA_08553 (catalase)
- ANIA_08782 (S-formylglutathione hydrolase)
- ANIA_10223 (peroxiredoxin)
- ANIA_10273 (glutathione S-transferase family protein)
- catA (catalase catA)
- catB
- ccp1
- fgaCat (catalase catC)
- fhpA (flavohemoprotein)
- gliT (thioredoxin reductase gliT)
- glr1 (glutathione-disulfide reductase glrA)
- hmt1 (protein HMT1)
- katG
- ppoA
- prxA
- sod2 (superoxide dismutase sodB)
- sodA
- stcC
- trr1 (thioredoxin-disulfide reductase trxR)

Identifier: GO:1990748
Parent terms: is a cellular process; is a detoxification; part of cellular response to toxic substance
Child terms with annotated genes: cellular detoxification of nitrogen compound (2); cellular oxidant detoxification (40); toxic metabolite repair (1); cellular detoxification of aldehyde (5); cellular detoxification of fluoride (1); cellular detoxification of metal ion (1)
